positive regulation of oxidative stress-induced cell death (GO:1903209)
Homo sapiens, miEAA, GO Annotations indirect mature

microRNAs (3):
hsa-miR-138-5p, hsa-miR-93-3p, hsa-miR-93-5p
